Organism: Homo sapiens
Source: Harmonizome dataset COMPARTMENTS Text-mining Protein Localization Evidence Scores
Set type: cellular component
Association: protein-cellular component associations from automated text-mining of biomedical literature
Measurement: association by text-mining

Genes (31):
- AFG3L2 (AFG3 like matrix AAA peptidase subunit 2)
- SPG7 (SPG7 matrix AAA peptidase subunit, paraplegin)
- PARL (presenilin associated rhomboid like)
- OMA1 (OMA1 zinc metallopeptidase)
- NDUFAF3 (NADH:ubiquinone oxidoreductase complex assembly factor 3)
- NDUFAF4 (NADH:ubiquinone oxidoreductase complex assembly factor 4)
- NDUFAF6 (NADH:ubiquinone oxidoreductase complex assembly factor 6)
- NDUFAF5 (NADH:ubiquinone oxidoreductase complex assembly factor 5)
- YME1L1 (YME1 like 1 ATPase)
- NDUFAF2 (NADH:ubiquinone oxidoreductase complex assembly factor 2)
- STOML2 (stomatin like 2)
- RHBDL1 (rhomboid like 1)
- NDUFA9 (NADH:ubiquinone oxidoreductase subunit A9)
- COX10 (cytochrome c oxidase assembly factor heme A:farnesyltransferase COX10)
- NDUFS2 (NADH:ubiquinone oxidoreductase core subunit S2)
- OPA1 (OPA1 mitochondrial dynamin like GTPase)
- IMMT (inner membrane mitochondrial protein)
- NDUFS3 (NADH:ubiquinone oxidoreductase core subunit S3)
- ABCB6 (ATP binding cassette subfamily B member 6 (LAN blood group))
- CD74 (CD74 molecule)
- STOM (stomatin)
- SELENOS (selenoprotein S)
- LAP3 (leucine aminopeptidase 3)
- TIMM23 (translocase of inner mitochondrial membrane 23)
- HTRA2 (HtrA serine peptidase 2)
- ATP5PO (ATP synthase peripheral stalk subunit OSCP)
- PHB1 (prohibitin 1)
- TNS1 (tensin 1)
- THBD (thrombomodulin)
- PDYN (prodynorphin)
- HSPA4 (heat shock protein family A (Hsp70) member 4)

Gene list: integral component of mitochondrial membrane
The component of the mitochondrial membrane consisting of the gene products that have some part that penetrates at least one leaflet of the membrane bilayer. This component includes gene products that are buried in the bilayer with no exposure outside the bilayer. (Gene Ontology, GO_0032592)
